# Cgs 15943 TTD 00002791

Organism: Homo sapiens
Source: Enrichr library DSigDB
Set type: genes related to a drug: targets, kinase assay hits, perturbation signatures and literature links
Resource: http://tanlab.ucdenver.edu/DSigDB/DSigDBv1.0/

Genes (15):
ADORA1, ADORA2A, ADORA2B, ADORA3, AHR, APOBEC3G, CYP1A2, DRD1, EHMT2, HIF1A, MPHOSPH8, MTOR, NFE2L2, NR1I2, TDP1
